S1PR2 (Homo sapiens): relations recorded in MSigDB transcription factor motif sets

S1PR2 has its expression controlled by ATF4; BACH1; BACH2; E2F1; E4F1; ETS2; FOXO4; GATA1; JUN; LEF1; LMO2; MAF; MAZ; MYB; PAX2; REL; RELA; STAT4; TCF3; ZBTB18.